# chronic progressive external ophthalmoplegia

Organism: Rattus norvegicus
Source: Rat Genome Database disease ontology annotations
Evidence codes: ISO sequence orthology

A mitochondrial myopathy characterized by weakness of extraocular muscles, usually evident from bilateral ptosis and/or ophthalmoplegia, that has material basis in mitochondrial DNA deletions.

Genes annotated directly (7):
- Sod1 (superoxide dismutase 1): ISO from CTD PMID:11907800
- Polg (DNA polymerase gamma, catalytic subunit): ISO PMID:11431686; ISO PMID:12565911; ISO PMID:12975295; 3 more
- Il1b (interleukin 1 beta): ISO from CTD PMID:7979221
- Il1a (interleukin 1 alpha): ISO from CTD PMID:7979221
- Slc25a4 (solute carrier family 25 member 4): ISO PMID:12565915; ISO PMID:15792871
- Sod2 (superoxide dismutase 2): ISO from CTD PMID:11907800
- Twnk (twinkle mtDNA helicase): ISO from ClinVar PMID:11431692 | susceptibility, ISO PMID:11431692

Further genes annotated to more specific terms (13):
Dcc, Dguok, Fbn2, Pms2, Polg2, Ppargc1a, Rnaseh1, Robo3, Rrm1, Rrm2b, Tfam, Tk2, Top3a

Identifier: DOID:12558
Synonyms: CPEO; Graefe's disease; Graefe disease; Mitochondrial Ocular Myopathy; ocular muscular dystrophy; Ocular Myopathy of Von Graefe Fuchs
Parent terms: is a ophthalmoplegia; is a mitochondrial myopathy
Child terms with annotated genes: autosomal dominant progressive external ophthalmoplegia with mitochondrial DNA deletions 2 (1); autosomal dominant progressive external ophthalmoplegia with mitochondrial DNA deletions 5 (1); autosomal dominant progressive external ophthalmoplegia with mitochondrial DNA deletions 3 (1); autosomal dominant progressive external ophthalmoplegia 1 (2); autosomal dominant progressive external ophthalmoplegia with mitochondrial DNA deletions 4 (1); Kearns-Sayre syndrome (4); Familial Horizontal Gaze Palsy with Progressive Scoliosis (2); Progressive External Ophthalmoplegia with Mitochondrial DNA Deletions, Autosomal Recessive (9)
